GO term: carbonate dehydratase activity
Species: Sus scrofa
Database: Gene Ontology annotations
Description: Catalysis of the reaction: hydrogencarbonate + H+ = CO2 + H2O.
Identifier: GO:0004089
Synonyms: carbonic anhydrase activity
Parent terms: is a hydro-lyase activity
Aspect: molecular function
Evidence codes: IBA biological aspect of ancestor; IEA electronic annotation; ISS sequence or structural similarity; NAS non-traceable author statement

Genes annotated directly (4):
- CA11 (carbonic anhydrase 11): enables, IEA
- CA3 (carbonic anhydrase 3): enables, IEA; ISS
- CA8 (carbonic anhydrase 8): enables, IEA
- CA10 (carbonic anhydrase 10): enables, IEA

Genes annotated directly: enables, IEA; IBA (11):
- A0A287AEF4
- CA1 (carbonic anhydrase 1)
- CA12 (carbonic anhydrase 12)
- CA13 (carbonic anhydrase 13)
- CA14 (carbonic anhydrase 14)
- CA2 (carbonic anhydrase 2)
- CA4 (carbonic anhydrase 4)
- CA5A (carbonic anhydrase 5A)
- CA6 (carbonic anhydrase 6)
- CA7 (carbonic anhydrase 7)
- CA9 (carbonic anhydrase 9)

Shown not to apply (1):
- CA11 : enables, NAS PMID:9878252
